Organism: Mus musculus
Source: miEAA, GO Annotations indirect mature

microRNAs (117):
mmu-miR-335-3p, mmu-miR-23b-3p, mmu-miR-150-5p, mmu-miR-7b-5p, mmu-miR-3097-5p, mmu-miR-324-3p, mmu-miR-199a-5p, mmu-miR-24-3p, mmu-miR-409-3p, mmu-miR-142a-5p, mmu-miR-375-3p, mmu-miR-296-3p, mmu-miR-344e-3p, mmu-let-7e-5p, mmu-miR-194-5p, mmu-miR-410-3p, mmu-miR-3110-3p, mmu-miR-28b, mmu-miR-301a-3p, mmu-miR-1199-5p, mmu-miR-3106-5p, mmu-miR-546, mmu-miR-30e-5p, mmu-miR-669c-3p, mmu-miR-181b-1-3p,
mmu-miR-34c-5p, mmu-miR-3084-3p, mmu-miR-301b-3p, mmu-miR-466p-3p, mmu-miR-136-5p, mmu-miR-3064-5p, mmu-miR-509-5p, mmu-miR-743a-3p, mmu-miR-362-3p, mmu-miR-466c-3p, mmu-miR-212-5p, mmu-miR-223-3p, mmu-miR-155-5p, mmu-miR-703, mmu-miR-15a-5p, mmu-miR-1897-5p, mmu-miR-125b-1-3p, mmu-miR-377-3p, mmu-miR-297a-5p, mmu-miR-488-5p, mmu-miR-466b-3p, mmu-miR-34a-5p, mmu-miR-135b-5p, mmu-miR-148a-3p, mmu-miR-692,
mmu-miR-1195, mmu-miR-125b-5p, mmu-miR-511-3p, mmu-miR-128-3p, mmu-miR-743b-3p, mmu-miR-351-5p, mmu-miR-340-5p, mmu-miR-17-5p, mmu-miR-344d-3p, mmu-miR-34b-5p, mmu-miR-384-3p, mmu-miR-5133, mmu-miR-1896, mmu-miR-329-3p, mmu-miR-130b-3p, mmu-miR-362-5p, mmu-miR-1b-5p, mmu-miR-129-5p, mmu-miR-216a-5p, mmu-miR-3082-5p, mmu-miR-9-5p, mmu-miR-31-5p, mmu-miR-466f-3p, mmu-miR-124-3p, mmu-miR-19a-3p,
mmu-miR-3112-5p, mmu-miR-466q, mmu-miR-182-5p, mmu-miR-667-3p, mmu-miR-19b-3p, mmu-miR-3470a, mmu-miR-130a-3p, mmu-miR-291b-3p, mmu-miR-181a-5p, mmu-miR-376b-3p, mmu-miR-3085-3p, mmu-miR-28c, mmu-miR-148b-3p, mmu-miR-132-3p, mmu-miR-127-3p, mmu-miR-7a-5p, mmu-miR-489-3p, mmu-miR-5101, mmu-miR-124-5p, mmu-miR-212-3p, mmu-miR-129-2-3p, mmu-miR-466o-3p, mmu-miR-466m-3p, mmu-miR-129-1-3p, mmu-miR-3089-5p,
mmu-miR-5126, mmu-miR-712-5p, mmu-miR-149-5p, mmu-miR-26a-5p, mmu-miR-467f, mmu-miR-5124a, mmu-miR-23a-3p, mmu-miR-205-5p, mmu-miR-298-5p, mmu-miR-203-3p, mmu-miR-758-3p, mmu-miR-425-5p, mmu-miR-152-3p, mmu-miR-27a-3p, mmu-miR-1956, mmu-miR-672-3p, mmu-miR-541-5p

microRNA set: regulation of inflammatory response (GO:0050727)
